Organism: Homo sapiens
Source: Enrichr library ARCHS4 TFs Coexp
Set type: genes whose expression correlates most with the named gene across public RNA-seq samples
Resource: http://amp.pharm.mssm.edu/archs4

Genes (299):
AC002056.3, AC003989.4, AC006461.2, AC011742.3, AC073109.2, ACSM6, ADGRD2, AF165138.7, AIMP1, AL049794.1, AL109927.1, AL358113.1, AL365202.1, AMD1P4, ANGPT4, ANKRD20A1, ANKRD20A4P, ANKRD6, ANO5, AP000654.5, AP000866.1, ARB2A, ARL15, ARRDC3, ARSF,
ATAD1, ATP6V1G1P7, ATPAF2, BCLAF3, BOD1, BRCA2, BTBD18, BTG3, C1GALT1C1, C1QTNF2, C2orf76, C3orf70, C9orf153, CAGE1, CALM2, CAMK2D, CBX5P1, CCDC178, CCDC32, CCDC59, CCDC90B, CCNDBP1, CCR8, CD200, CDC123,
CENPC, CEP128, CEP15, CEP164P1, CETP, CFAP20, CFAP97, CFC1, CFC1B, CHAC2, CLLU1, CLRN1, CNEP1R1, CNIH3, CNOT4, COMMD3, CPEB1, CROCCP3, CRYZ, CTC-338M12.13, CTC-359D24.3, CTC-559E9.6, CTD-2301A4.3, CWF19L1, CYP20A1,
DHFR2, DHRS12, DIAPH2, DISP1, DMAC2L, DNAL4, DPPA3, DPPA3P2, DUXA, DYNC2LI1, EAPP, EEA1, EFCAB12, EIF1B, EIF2B2, ELL2P1, ENTPD2, EYA3, F10, FAM13A, FAM161A, FKBP3, FMO9P, FRA10AC1, FRG1HP,
FSD1L, FXNP2, FZD3, G2E3, GABARAPL2, GABRR3, GALNT11, GALR1, GAS2, GK5, GRIA3, GSG1, GTF2A2, GUSBP5, HMGN2, HNRNPA1P50, HNRNPA1P8, HSPE1P5, HUS1B, ICA1, IFT46, IFT88, IGFL1P1, IGLL3P, IL22RA2,
INTS8, IP6K2, KCNK17, KCTD9P6, KHDC3L, KLF17, KRABD4, LCORL, LDHAL6CP, LLNLR-285B5.1, LRRC28, MBL1P, MED17, MKS1, MMADHC, MORF4L1, MRPS10P1, MTCH2, MTFMT, MTFR1L, MTND2P38, NEBL, NFX1, NLGN4Y, NOL8,
NOL8P1, NPAS4, NUCB2, NUFIP1, ODAD2P1, ODR4, OMA1, OOSP2, OR10AE1P, OR4A14P, PABPC5, PAIP2, PBOV1, PCDH17, PCDH19, PDX1, PER2, PPA2, PPIAP29, PPWD1, PRAMEF4, PRAMEF6, PRPF39, PTGR3, PTP4A1P3,
RAD52, RADX, RAMAC, RAX, RHOT1P3, RIIAD1, RIMKLB, RLF, RNF141, RP11-1198D22.1, RP11-178D12.2, RP11-203F10.6, RP11-241F15.1, RP11-294O2.1, RP11-303G3.6, RP11-325E14.2, RP11-386I23.1, RP11-390G14.1, RP11-395M19.1, RP11-460G11.2, RP11-472I20.5, RP11-474D14.2, RP11-482L11.1, RP11-52B19.10, RP11-544O24.2,
RP11-665C16.1, RP11-746M1.2, RP11-747H12.7, RP11-889L3.1, RP11-88I21.1, RP13-228J13.6, RP3-336K20__B.2, RP3-454G6.2, RP5-1021I20.4, RP5-875O13.6, RPL12P28, RPL21P44, RPL23AP63, RPL35AP31, RPL7P49, RPP21, RPS2P44, RSPH14, SAR1A, SCFD1, SCGN, SCHIP1, SDAD1, SDCCAG8, SEC22A,
SEC61B, SERF1A, SERF1B, SETP2, SGIP1, SGO2, SKP1, SLC18A1, SLC25A39P1, SLC25A46, SLC35G3, SLC68A1, SLIRP-OT1, SMAD5, SMN2, SNCAIP, SOX1, SPINK2, STMN1, SUMO2P3, TAF1A, TAPT1, TAS2R14, TBX6, TET1P1,
TIMM9P2, TMC7, TMEM200A, TMEM222, TMEM263, TMEM45B, TMSB15A, TOR1AIP2, TPMTP2, TRIM26BP, TRIP11, TSPYL6, TSTD2, TTR, TVP23C, TVP23CP1, TXNL1, UBE2E3, UNK, UQCC5, VBP1, VDAC1P5, WNT4, WTAP, XX-CR54.1,
ZCCHC17, ZCCHC7, ZFP69B, ZFP82, ZIM3, ZMYM5, ZNF138, ZNF180, ZNF229, ZNF253, ZNF271P, ZNF345, ZNF418, ZNF442, ZNF486, ZNF540, ZNF564, ZNF649, ZNF667, ZNF792, ZNF875, ZNF876P, ZNF962P, ZNF99

Gene list: ZNF502 human tf ARCHS4 coexpression
